Set: sodium ion import (GO:0097369)
Species: Danio rerio
Database: FishEnrichr library GO Biological Process 2018
Set type: genes annotated to a Gene Ontology biological process

Genes (9):
slc9a6b, ca2, slc9a5, slc9a6a, ca15a, slc9a8, slc9a2, slc9a7, nherf1a
